# oligosaccharyltransferase complex

Organism: Homo sapiens
Source: Harmonizome dataset COMPARTMENTS Curated Protein Localization Evidence Scores
Set type: cellular component
Association: protein-cellular component associations by integrating evidence from manual literature curation
Measurement: association by literature curation

A protein complex that is found in the endoplasmic reticulum membrane of eukaryotes and transfers lipid-linked oligosaccharide precursor to asparagine residues on nascent proteins. In yeast, the complex includes at least nine different subunits, whereas in mammalian cells at least three different forms of the complex have been detected. (Gene Ontology, GO_0008250)

Genes (10):
MAGT1, RPN1, OSTC, DAD1, DDOST, TUSC3, STT3A, STT3B, RPN2, KRTCAP2
